Pdx1 (pancreatic and duodenal homeobox 1)
Mus musculus, UniBind robust binding sites

Method: ChIP-seq peaks with a well-placed motif match, within 1000 bases of a transcription start site; from most of the collection's experiments

Genes with a site, most supported first (516):
Gabarapl2, Gm23169, Eya1, Fam135a, Gm37580, Gm26607, Gm10222, Gm28439, Gm28438, Gm37051, ENSMUSG00000102386, Adgrb3, Gm28624, Mgat4a, Gm16152, Gm28634, Gm38110, ENSMUSG00000092906, Hecw2, ENSMUSG00000100309, ENSMUSG00000101129, Gm11588, ENSMUSG00000089546, Gm37570, 4933417E11Rik,
ENSMUSG00000094655, ENSMUSG00000099364, Scg2, ENSMUSG00000102721, Kcnj13, Spp2, Lrrfip1, ENSMUSG00000101348, Gm29013, Gm8080, Serpinb7, ENSMUSG00000100457, Gm5261, Mgat5, Gm37954, Gm28441, Gm23534, Gm37599, Gm29188, Gm23528, Gm38329, Gm37154, Gm38146, ENSMUSG00000103979, Ush2a,
Gm37055, Gm6667, Gm21781, Phactr2, Gm40604, Pex7, Map3k5, ENSMUSG00000111447, Mtfr2, Hbs1l, Gm16364, Gm6983, ENSMUSG00000094681, Gm47018, Rfx6, ENSMUSG00000112333, ENSMUSG00000037747, Gm33979, Gm15397, Pcdh15, ENSMUSG00000098852, Gm48687, ENSMUSG00000112846, Gm11969, ENSMUSG00000093168,
Vrk2, Rtn4, ENSMUSG00000087474, ENSMUSG00000093184, Gm12131, Rai1, Gm12273, ENSMUSG00000106179, Gm45027, Zfp207, 5530401A14Rik, Bcas3os2, ENSMUSG00000095969, ENSMUSG00000096205, ENSMUSG00000099291, ENSMUSG00000104856, Fam117a, ENSMUSG00000065251, Gm11585, ENSMUSG00000088702, Gm11712, C330019F10Rik, ENSMUSG00000086733, ENSMUSG00000085844, Otop3,
ENSMUSG00000083705, 5033421B08Rik, Gm6867, Gm48606, ENSMUSG00000113093, Myt1l, Pik3cg, Mir5099, Gm34809, Pnpla8, 1810007C17Rik, Snx6, Trappc6b, Gm47454, ENSMUSG00000113278, 4930404H11Rik, Six1, Syt16, Gm47686, Gm26839, Gm48585, Gm19554, Wdr25, Mir1906-1, ENSMUSG00000098617,
ENSMUSG00000097451, Akr1c13, Akr1c19, Akr1c12, Akr1e1, ENSMUSG00000094772, Gm47826, Gm47406, Gm19154, Or2w4, H4c3, ENSMUSG00000085620, Gcnt2, Gm34991, Hnrnpk, Gm47602, Gm48568, Adgrv1, Mef2c, Gm30155, Gm36991, Gm50469, Rps18-ps4, Gm35215, Gm31452,
Gm30747, Gm15322, Gzmk, Kctd6, Zswim8, Gm49202, Gm9732, Tmem260, Or4k5, Or4k2, Or4m1, Eef1akmt1, 1700039M10Rik, ENSMUSG00000098914, Gata4, ENSMUSG00000114618, Gm49003, Gm48998, Mir759, Gm23225, Klhl1, Gm49007, Gm48972, ENSMUSG00000094312, Gm22379,
Mbnl2, ENSMUSG00000095311, Gm5089, Ccdc152, Gm16311, Gm5210, Dap, Mir8097, Gm23530, Slc30a8, Atad2, Gm22488, Gtpbp1, ENSMUSG00000116171, ENSMUSG00000115880, B230214G05Rik, Gm49545, Pdzrn4, Gm18685, 9430014N10Rik, Snora2b, Cmarr, Gm30567, Marf1, Mir484,
Fgd4, Or2l5, Gm26447, Gm24201, Gm24616, Snora81, ENSMUSG00000104599, Uts2b, ENSMUSG00000116570, ENSMUSG00000087605, ENSMUSG00000099168, Zbtb20, Gramd1c, Cfap44, Gm22163, Hspa13, Gm49587, Gm11146, Gm32624, Gm25896, Gm49613, Setd4, Pigp, Ttc3, 1600002D24Rik,
Gm50026, Ppp1r10, Mir1894, Rcan2, ENSMUSG00000102212, Gm28676, Gm50002, Gm50003, Gm6225, ENSMUSG00000117519, Zscan30, ENSMUSG00000117473, Gm16344, Gm50145, Yipf5, Tcerg1, Gm49972, Gm19466, Gramd2b, Gm19519, 1500015A07Rik, Gm50352, Gm50354, Gm50353, Gm24679,
Tcf4, Dynapl1, Ctif, Tshz1, Bhmt1b, ENSMUSG00000118352, Esrra, ENSMUSG00000077055, Gm28935, ENSMUSG00000099316, Gm50136, Gm50378, Asah2, Papss2, Rnls, Ankrd22, Pde6c, Cpn1, ENSMUSG00000086121, Gm50332, Skida1, Acbd5, ENSMUSG00000085987, C230014O12Rik, ENSMUSG00000084908,
ENSMUSG00000085141, Gm13490, Gm13564, Gcg, G6pc2, ENSMUSG00000100303, ENSMUSG00000086436, Gm25420, Gm13684, Or5al6, Or8k18, Or8h8, Or4a2, ENSMUSG00000075020, Gm29053, Arhgap11a, Ccdc32, Ctdspl2, Rad21l, Defb29, Gm11460, Myt1, Zfhx4, Gm31693, Gm43671,
Gm42774, Mir466q, Gm43668, ENSMUSG00000104339, Gm37685, Rapgef2, ENSMUSG00000084596, Bcl9, Nhlh2, Gm12524, Alg14, Gm42777, Gm43285, Gm30648, ENSMUSG00000097031, Gm43429, Gm42822, Gm16559, Gm43445, ENSMUSG00000105146, Dnajb4, Gm43527, Lrrc7, Fam110b, Sdcbp,
Gm11835, Rps11-ps3, ENSMUSG00000080359, Gm11819, Gm11859, Gm24042, Gm25173, ENSMUSG00000084611, Akirin2, Invs, Fsd1l, ENSMUSG00000081504, Gm12529, Slc31a1, Gm11228, ENSMUSG00000092661, Cer1, Gm12421, ENSMUSG00000085209, ENSMUSG00000052767, Cyp2j7-ps3, Pde4b, Dab1, Elavl4, Cyp4b1-ps1,
ENSMUSG00000088845, ENSMUSG00000095676, Phc2, ENSMUSG00000087911, Aunip, Rcan3, ENSMUSG00000082711, C1qa, ENSMUSG00000092848, ENSMUSG00000093294, Srm, H6pd, Gm22656, Gm42507, Gm16223, Gm42617, C130083M11Rik, Cckar, Gm23605, Gm43842, ENSMUSG00000094803, Gm43102, ENSMUSG00000083152, Gm2861, 4930522N08Rik,
Gm38413, Scpppq1, Btbd8, ENSMUSG00000081282, Gm43785, ENSMUSG00000086847, Camkk2, Gm43684, Setd1b, AI480526, Asl, 4930563F08Rik, Gm42504, B3glct, Gm42558, ENSMUSG00000106692, Gm8675, ENSMUSG00000097321, Hepacam2, Gm43962, ENSMUSG00000083620, Foxp2, Gm36406, Gm26738, Gm15594,
Ankrd7, Calu, Cpa2, Gm14540, ENSMUSG00000095986, Trim24, Mrps33, Gm44213, Gm43869, Gm43882, Gm43880, Gm43881, Rny3, Gm24355, Vmn1r11, Ppm1k, Gm43710, Gm8999, Gm44418, ENSMUSG00000108074, ENSMUSG00000094357, Rpl36-ps12, Gm44167, Depp1, Hnrnpf,
Gm43863, Ccdc77, Bcl2l14, Ddx47, Lmo3, Iapp, C2cd5, Sox5os2, Gm44585, Psmc4, Saa2, ENSMUSG00000094304, ENSMUSG00000095154, ENSMUSG00000087989, Chaserr, Gm7580, Mir7-2, Gm45088, Neu3, Fam168a, 1700025J12Rik, 4933432K03Rik, Zranb1, Gm45671, Ins2,
Vmn2r-ps88, Gm7600, Ckap2, Gm26714, Tcim, Gm45307, ENSMUSG00000110351, Smim18, Gm45817, Gm34533, ENSMUSG00000098402, 1700061N14Rik, Gm45830, Gm45577, ENSMUSG00000110047, Gm45360, Gm45484, Gm7432, Anxa10, Psd3, Nr3c2, Lsm6, Gypa, Gm27168, Gm10637,
Gm35963, ENSMUSG00000090778, Gm45909, Nup93, Fa2h, 4933408N05Rik, Cmip, ENSMUSG00000110459, Gm26971, ENSMUSG00000089477, Zfp317, Gm25630, ENSMUSG00000111504, A030010E16Rik, Sik3, ENSMUSG00000094893, Gm47160, Il18, Pou2af2, Gm47887, Fbxl22, Gm28195, Gm47169, Gm37879, ENSMUSG00000111820,
ENSMUSG00000104167, Ip6k2, Gm23034, Ss18l2, Gm47113, ENSMUSG00000082147, Brs3, ENSMUSG00000089177, F8, Fundc2, ENSMUSG00000098603, ENSMUSG00000084645, Kdm5c, ENSMUSG00000064999, Sh3kbp1, Gm15232
